Embryonic Lethality Prior To Tooth Bud Stage MP:0013293
Mus musculus, Enrichr library MGI Mammalian Phenotype Level 4 2024

Set type: genes associated with a phenotype
Resource: http://www.informatics.jax.org/

Genes (328):
Actr5, Acvr1, Acvr1b, Adss2, Ahcy, Alg10, Alg8, Alg9, Anapc4, Ankfy1, Ap2s1, Aph1a, Arf4, Arhgap29, Armc2, Arpc1a, Asf1a, Ate1, Atp1a1, Atp1b3, Atp5f1b, Atp6v0a1, Atp6v0d1, Atp6v1b2, Atp6v1c1,
Atp6v1d, Aurka, B2m, B3galt6, B4galt5, B4gat1, Bcs1l, Bltp2, Bmp2, Bmp4, Bub1b, C17ORF49, C2cd3, Cars2, Casc3, Casp8, Ccnq, Cdc20, Cdc42, Cdc7, Cdca5, Cdk13, Cdk9, Cenpo, Cep83,
Chd1, Chmp7, Chp1, Cinp, Clcc1, Coa5, Cops8, Coq2, Coq6, Coq8b, Cox15, Cox19, Cox4i1, Cript, Cripto, Crybg1, Csk, Ctdp1, Cul2, Cul5, Dbf4, Ddost, Ddrgk1, Ddx1, Ddx41,
Ddx54, Dhfr, Dhx30, Dicer1, Dmap1, Dnajc9, Dnm2, Dpm3, Dstn, Dync2i1, Eaf1, Ehbp1, Ehmt2, Eif1ad, Eif2b3, Elof1, Elp3, Emc6, Eomes, Eprs1, Erc1, Ercc3, Erf, Exoc4, Exoc8,
Exosc3, Exosc8, Fastkd5, Fgf8, Fgfr1, Fkbpl, Flii, Flnc, Fnta, Folr1, Foxo1, Fth1, Furin, Fzd2, Gart, Gata2, Gch1, Get1, Gfpt1, Gjc1, Glmn, Glrx3, Gna13, Gnpda1, Got1,
Gpaa1, Gps1, Gpx4, Gtf2b, Gtf2e2, Gtf2h3, Hace1, Ppox, Hdac7, Hibch, Hspa5, Idh3a, Ifng, Ift172, Ift43, Ift54, Ik, Il6st, Ints10, Ipo11, Ipo9, Ippk, Isca1, Itgb8, Iws1,
Junb, Kat5, Kcna10, Kctd5, Kdm8, Krit1, Lamtor1, Lamtor4, Lemd2, Lmbrd1, Lss, Map3k7, Mcm4, Mdh1, Mdh2, Med1, Med11, Med28, Mettl16, Mettl3, Atr, Mphosph8, Mrm3, Mrpl18, Mrpl47,
Mrpl51, Mrps25, Mtch2, Mtpap, Mvk, Mybl2, Myo18a, Myrf, Naa38, Nadk2, Nae1, Nampt, Nans, Ncoa5, Ndufb5, Ndufs2, Nme6, Nodal, Nr2c2, Nr6a1, Nsf, Nsmce1, Nsmce2, Opa1, P4hb,
Pak2, Palb2, Parg, Pcgf1, Pde12, Pdhb, Pdss2, Pes1, Pgm1, Pi4ka, Pibf1, Pigh, Pigm, Pigq, Pigx, Pik3c2a, Plk1, Plod3, Plpp3, Pmm2, Pnn, Pola2, Polr2h, Polr3a, Polr3b,
Polr3h, Ppa2, Pparg, Ppp1r35, Prdm1, Prdm10, Prep, Prpf18, Prpf3, Prune1, Ptpn12, Rad1, Rad9a, Ranbp2, Rapgef2, Rasa1, Rbpj, Rgp1, Rint1, Ripk3, Rnaseh2a, Rnf121, Rnmt, Rpa1, Rprd2,
Rptor, Rrs1, Rtraf, Sacm1l, Sbno1, Sdhc, Sec63, Septin11, Slbp, Slc25a39, Slc30a9, Slc35b4, Slc39a4, Slc39a7, Slc40a1, Rft1, Smo, Snapc1, Snapin, Sptssa, Srd5a3, Srp9, Srprb, Stx18, Stx3,
Suclg1, Sufu, Sugt1, Supt4a, Taf8, Tango6, Tars2, Tasor, Tatdn2, Tbx4, Tead1, Tek, Tfeb, Tfrc, Thap1, Thoc1, Timm22, Timm50, Tiprl, Tkt, Tm9sf2, Tmem237, Tmem41b, Tmem70, Tnnc1,
TP53BP2, Traf7, Trpm7, Tspan14, Ttbk2, Ubp1, Ubr4, Uox, Uqcrc1, Uqcrq, Urm1, Vps13d, Vps25, Vrk1, Wars2, Washc3, Wdr12, Wdr24, Wee1, Wwc2, Xpo4, Xrcc3, Yars1, Yipf5, Zc3h8,
Zfp830, Zmiz2, Zmym2
